# mmu-miR-219b-3p

Organism: Mus musculus
Source: DIANA-TarBase v9

Targets supported by HITS-CLIP (2):
- Tgfbr2 (transforming growth factor, beta receptor II)
- Wasl (WASP like actin nucleation promoting factor)
